FGFR1 human kinase ARCHS4 coexpression
Homo sapiens, Enrichr library ARCHS4 Kinases Coexp

Set type: genes whose expression correlates most with the named gene across public RNA-seq samples
Resource: http://amp.pharm.mssm.edu/archs4

Genes (299):
SH3PXD2B CKAP4 ADH5 AUTS2 POU5F1 SETD5 QSER1 PTK7 SALL1 KANK2 UBFD1 SMARCD1 COL1A2 LAMB2 KIF7 MRGPRF GPR176 RCC2 VASN DOCK1 HES3 PCDHGA3 GABRB3 SYDE1 TJP1
CSNK1E IGFBP4 COL4A6 WWC2 TYRO3 PAWR IGLON5 NOTCH3 TENM3 LLGL1 RP11-46A10.6 EPHB4 CD276 KHDRBS1 SEPTIN10 GAPDHP39 TWIST2 PLPP3 WSCD1 FRAS1 ZMYM3 TMEM47 AASS LAMB1 KIRREL1
COBL EFS TCF3 MAP3K15 IGFBP2 NLGN4X LMNB2 FBN3 DBN1 LIN28A CTB-50L17.10 VAV2 LZTS2 SLC7A3 ARMCX2 UBE2H ABHD12B TRIM24 DZIP1 SCARF2 SELENON TENT5B KNOP1 SMARCC1 VN1R1
KPNB1 RBM25 DNMT3B HHLA1 LARP1 TERF1 MRC2 MARVELD1 B4GALNT4 CECR2 PABPN1 VGLL4 SFRP1 MFAP2 MDK APP ADAMTS19 IGF2BP1 AKIRIN1 ZNF423 YAP1 FZD7 SPINDOC MAGI1 SOX13
SOX2 JADE1 LRRK1 COL18A1 BCAR1 APELA GJC1 ELP2 CBX2 MYH10 SALL2 FKBP10 POLR3G RRAS2 ITGB5 LARGE2 ZNF219 MFGE8 PCDH1 GJA1 RBPMS2 GULP1 PHC1P1 TMEFF1 TEAD1
ADAMTS12 FBLN2 COL26A1 SFRP2 CLIC4 FOXH1 PCDH18 GFPT2 CARM1 ZIC2 NUCKS1 PHLDB1 TRIM28 IGF2BP2 ZFP42 FSTL1 ARHGEF10 RPL23AP32 ZC3H7B PDGFRB IGF2BP3 AFDN SMO CD248 FZD2
NES SYT6 TBC1D16 VANGL2 ZBTB12 METRN SEMA6A EPN2 SLC7A8 C1orf21 GPC4 CBS PTPRG EVC SEPTIN2 CACNG7 FSCN1 SERPINH1 GPX8 ARHGEF40 CLDN6 TRIM71 DPYSL3 RPSAP21 VRTN
TTYH3 ADAM33 LOC102724560 ZSCAN10 PRAG1 SH3BP4 COL6A1 TIMP2 RCOR2 NXN CYP2S1 GLI2 CTBP2 RAI14 LAMC1 COL12A1 ADGRL1 LGR4 LRP1 CACHD1 SDC3 AIF1L COL6A2 SEPTIN11 FERMT2
COL5A1 SNRPN SLC16A1 POFUT2 EFEMP2 SPRY4 PHC1 CHST3 NLGN2 PRDM14 DPPA4 SIX5 ZNF532 HMGA2 EPHA1 BCAT1 CPZ TDRP NEO1 VASH2 ARID3B ROR1 ITSN1 JARID2 ANOS1
OBSL1 PCOLCE MEGF8 IGDCC3 PTPN13 PTPRS MMP2 GPC1 NLN PLEKHG4B PCGF2 LAPTM4B ADGRL2 SYNGAP1 ALDH7A1 PLXNA1 ZIC5 MTA3 KIF26A TCF7L1 VAT1 ADAMTS7 UGP2 ADGRA2 SEPHS1
PSIP1 NFATC4 DAG1 HS6ST1 S1PR2 BCL9 SINHCAF P3H3 CARHSP1 PKDCC IPO5 CNOT12 NT5DC2 SALL4 CRIPTO FGD1 DDX10P1 L1TD1 NASP ANKS6 LRP6 DCHS1 ILF3 RBPMS NACC1
PTMS CDC42BPB IL17RD VCL MXRA8 USP44 LRRN1 C13orf42 PHGDH PLBD2 ENTREP3 CNMD RCN1 AMOTL2 TEAD3 ZIC3 TEAD2 ABL1 PXDN EXTL3 LRIG1 COL1A1 HIP1 SASH1
